GO term: retinol transmembrane transporter activity
Species: Xenopus laevis
Database: Gene Ontology annotations
Description: Enables the transfer of retinol from one side of a membrane to the other. Retinol is vitamin A1, 2,6,6-trimethyl-1-(9'-hydroxy-3',7'-dimethylnona-1',3',5',7'-tetraenyl)cyclohex-1-ene, one of the three components that makes up vitamin A.
Identifier: GO:0034632
Synonyms: vitamin A1 transporter activity
Parent terms: is a alcohol transmembrane transporter activity; is a vitamin transmembrane transporter activity; is a lipid transmembrane transporter activity
Aspect: molecular function
Evidence codes: IEA electronic annotation

Genes annotated directly: enables, IEA (5):
rbp4.L, rbp4.S, rbp4l.L, stra6.L, stra6.S
